Compounds and their targets, DGIdb
Organism: Homo sapiens

NARNATUMAB: MST1R (inhibitor; ChEMBL)
AAV1-FS344: MSTN (TTD)
APITEGROMAB: MSTN (inhibitor; ChEMBL)
PF-03446879: MSTN (inhibitor; ChEMBL)
STAMULUMAB: MSTN (inhibitor; ChEMBL)
TREVOGRUMAB: MSTN (inhibitor; ChEMBL)
DOMAGROZUMAB: MSTN (inhibitor; ChEMBL)
LANDOGROZUMAB: MSTN (inhibitor; ChEMBL)
Imprime PGG immunotherapeutic: MT-CO3 (TTD)
PEGCETACOPLAN: MT-CO3 (TTD); C3 (inhibitor; ChEMBL)
AL-78898A: MT-CO3 (TTD); C3 (inhibitor; ChEMBL, TdgClinicalTrial)
ATOVAQUONE: MT-CYB (inhibitor; ChEMBL); NFE2L2 (DTC)
ISEPAMICIN: MT-ND1 (PharmGKB); MT-RNR1 (PharmGKB)
aminoglycoside antibacterials: MT-ND1 (PharmGKB); MT-RNR1 (PharmGKB)
MICRONOMICIN: MT-ND1 (PharmGKB); MT-RNR1 (PharmGKB)
NADH: MT-ND3 (TTD)
HYGROMYCIN B: MT-RNR1 (PharmGKB)
DIHYDROSTREPTOMYCIN: MT-RNR1 (PharmGKB)
PLAZOMICIN: MT-RNR1 (PharmGKB); MRM2 (TTD)
MULTIVITAMIN: MTHFR (NCI)
NITROUS OXIDE: MTHFR (PharmGKB)
Vitamin B-complex, Incl. Combinations: MTHFR (PharmGKB)
L-METHYLFOLATE: MTHFR (PharmGKB)
vitamin b-complex, plain: MTHFR (PharmGKB); MTRR (PharmGKB)
TIK-301: MTNR1A (TTD)
PD-6735: MTNR1A (TdgClinicalTrial); MTNR1B (TdgClinicalTrial)
TASIMELTEON: MTNR1A (agonist; ChEMBL, GuideToPharmacology, TTD, TdgClinicalTrial); MTNR1B (agonist; ChEMBL, GuideToPharmacology, TTD, TdgClinicalTrial)
DIFLUOROAGOMELATINE: MTNR1A (agonist; GuideToPharmacology)
AAE-M-PBP-AMINE: MTNR1A (agonist; GuideToPharmacology)
2-METHOXY-α,β-DIDEHYDRO-AGOMELATINE: MTNR1A (agonist; GuideToPharmacology)
CBOBNEA: MTNR1A (agonist; GuideToPharmacology)
UCSF3384: MTNR1A (agonist; GuideToPharmacology); MTNR1B (agonist; GuideToPharmacology)
UCSF7447: MTNR1A (agonist; GuideToPharmacology); MTNR1B (agonist; GuideToPharmacology)
UCM 793: MTNR1A (agonist; GuideToPharmacology); MTNR1B (agonist; GuideToPharmacology)
2-[125I]MELATONIN: MTNR1A (agonist; GuideToPharmacology); MTNR1B (agonist; GuideToPharmacology)
UCM1341: MTNR1A (agonist; GuideToPharmacology); MTNR1B (agonist; GuideToPharmacology)
S24773: MTNR1A (agonist; GuideToPharmacology); MTNR1B (agonist; GuideToPharmacology)
IIK7: MTNR1A (agonist; GuideToPharmacology); MTNR1B (agonist; GuideToPharmacology)
S22153: MTNR1A (inhibitor; GuideToPharmacology); MTNR1B (agonist; GuideToPharmacology)
K185: MTNR1A (inhibitor; GuideToPharmacology); MTNR1B (inhibitor; GuideToPharmacology)
